positive regulation of intrinsic apoptotic signaling pathway by p53 class mediator
Rattus norvegicus, Gene Ontology annotations

Any process that activates or increases the frequency, rate or extent of intrinsic apoptotic signaling pathway by p53 class mediator.

Identifier: GO:1902255
Synonyms: positive regulation of intrinsic apoptotic signaling pathway by signal transduction by p53 class mediator; up regulation of intrinsic apoptotic signaling pathway by p53 class mediator; up regulation of intrinsic apoptotic signaling pathway by signal transduction by p53 class mediator; up-regulation of intrinsic apoptotic signaling pathway by p53 class mediator; up-regulation of intrinsic apoptotic signaling pathway by signal transduction by p53 class mediator; upregulation of intrinsic apoptotic signaling pathway by p53 class mediator
Parent terms: is a positive regulation of signal transduction by p53 class mediator; is a regulation of intrinsic apoptotic signaling pathway by p53 class mediator; is a positive regulation of intrinsic apoptotic signaling pathway
Regulates: positively regulates intrinsic apoptotic signaling pathway by p53 class mediator
Child terms with annotated genes: positive regulation of intrinsic apoptotic signaling pathway in response to DNA damage by p53 class mediator (4)
Aspect: biological process
Evidence codes: ISO sequence orthology

Genes annotated directly (2):
- Mir186 (microRNA 186): acts upstream of, ISO
- Ubb (ubiquitin B): acts upstream of or within, ISO

Genes annotated directly: involved in, ISO (7):
- Eif5a (eukaryotic translation initiation factor 5A)
- Msx1 (msh homeobox 1)
- Myc (MYC proto-oncogene, bHLH transcription factor)
- Pdcd5 (programmed cell death 5)
- Rps7 (ribosomal protein S7)
- Sh3glb1 (SH3 domain -containing GRB2-like endophilin B1)
- Tp53bp1 (tumor protein p53 binding protein 1)

Further genes annotated to more specific terms (4):
- Steap3 (STEAP3 metalloreductase)
- Tp73 (tumor protein p73)
- Rpl26 (ribosomal protein L26)
- Knl1 (kinetochore scaffold 1)
